# cervical cancer

Organism: Danio rerio
Source: Alliance of Genome Resources disease annotations
Evidence codes: IEA electronic annotation

A female reproductive organ cancer that is located in the cervix.

Associated genes (94):
- hrasa (HRas proto-oncogene, GTPase a): implicated via orthology, IEA based on Ras85D (Dme)
- il10 (interleukin 10): marker via orthology, IEA based on IL10 (Hsa)
- timp4.1 (TIMP metallopeptidase inhibitor 4, tandem duplicate 1): marker via orthology, IEA based on TIMP4 (Hsa)
- birc2 (baculoviral IAP repeat containing 2): marker via orthology, IEA based on BIRC2 (Hsa)
- hnrnpca (heterogeneous nuclear ribonucleoprotein C a): marker via orthology, IEA based on HNRNPC (Hsa)
- tnfa (tumor necrosis factor a (TNF superfamily, member 2)): implicated via orthology, IEA based on TNF (Hsa)
- prkn (parkin RBR E3 ubiquitin protein ligase): marker via orthology, IEA based on PRKN (Hsa)
- hrasb (HRas proto-oncogene, GTPase b): implicated via orthology, IEA based on Ras85D (Dme)
- mhc2dbb (major histocompatibility complex class II DBB gene): implicated via orthology, IEA based on HLA-DPB1 (Hsa), HLA-DQB1 (Hsa)
- mhc1uba (major histocompatibility complex class I UBA): implicated via orthology, IEA based on HLA-B (Hsa)
- gstt1b (glutathione S-transferase theta 1b): implicated via orthology, IEA based on GSTT1 (Hsa)
- pgm3 (phosphoglucomutase 3): marker via orthology, IEA based on PGM3 (Hsa)
- tp73 (tumor protein p73): implicated via orthology, IEA based on TP73 (Hsa)
- zfhx3a (zinc finger homeobox 3a): marker via orthology, IEA based on ZFHX3 (Hsa)
- sos1 (son of sevenless homolog 1 (Drosophila)): marker via orthology, IEA based on SOS1 (Hsa)
- ptpn11a (protein tyrosine phosphatase non-receptor type 11a): marker via orthology, IEA based on PTPN11 (Hsa)
- gstm.1 (glutathione S-transferase mu, tandem duplicate 1): implicated via orthology, IEA based on GSTM1 (Hsa)
- tnfb (tumor necrosis factor b (TNF superfamily, member 2)): implicated via orthology, IEA based on TNF (Hsa)
- il1b (interleukin 1, beta): implicated via orthology, IEA based on IL1B (Hsa)
- timp4.3 (TIMP metallopeptidase inhibitor 4, tandem duplicate 3): marker via orthology, IEA based on TIMP4 (Hsa)
- smad4b (SMAD family member 4b): marker via orthology, IEA based on SMAD4 (Hsa)
- ebag9 (estrogen receptor binding site associated antigen 9): marker via orthology, IEA based on EBAG9 (Hsa)
- rca2.2 (regulator of complement activation group 2 gene 2): marker via orthology, IEA based on CD55 (Hsa)
- mhc1zca (major histocompatibility complex class I ZCA): implicated via orthology, IEA based on HLA-B (Hsa)
- igf1ra (insulin like growth factor 1a receptor): implicated via orthology, IEA based on InR (Dme)
- nras (NRAS proto-oncogene, GTPase): marker via orthology, IEA based on NRAS (Hsa) | implicated via orthology, IEA based on Ras85D (Dme)
- mthfr (methylenetetrahydrofolate reductase (NAD(P)H)): implicated via orthology, IEA based on MTHFR (Hsa)
- notch1b (notch receptor 1b): implicated via orthology, IEA based on N (Dme)
- mhc2dgb (major histocompatibility complex class II DGB gene): implicated via orthology, IEA based on HLA-DPB1 (Hsa), HLA-DQB1 (Hsa)
- casp3b (caspase 3, apoptosis-related cysteine peptidase b): marker via orthology, IEA based on CASP3 (Hsa)
- ptk2ab (protein tyrosine kinase 2ab): marker via orthology, IEA based on PTK2 (Hsa)
- notch3 (notch receptor 3): implicated via orthology, IEA based on N (Dme)
- erbb4b (erb-b2 receptor tyrosine kinase 4b): marker via orthology, IEA based on ERBB4 (Hsa)
- dre-mir-152 (microRNA 152): marker via orthology, IEA based on MIR152 (Hsa)
- ptpn6 (protein tyrosine phosphatase non-receptor type 6): marker via orthology, IEA based on PTPN6 (Hsa)
- hspa8 (heat shock protein 8): marker via orthology, IEA based on HSPA8 (Hsa)
- mmp13b (matrix metallopeptidase 13b): marker via orthology, IEA based on MMP13 (Hsa)
- mhc2dcb (major histocompatibility complex class II DCB gene): implicated via orthology, IEA based on HLA-DPB1 (Hsa), HLA-DQB1 (Hsa)
- mhc1zfa (major histocompatibility complex class I ZFA): implicated via orthology, IEA based on HLA-B (Hsa)
- mhc2d8.45b1 (major histocompatibility complex class II d8.45b1): implicated via orthology, IEA based on HLA-DPB1 (Hsa), HLA-DQB1 (Hsa)
- tap2a (transporter associated with antigen processing, subunit type a): implicated via orthology, IEA based on TAP2 (Hsa)
- rassf1 (Ras association domain family member 1): implicated via orthology, IEA based on RASSF1 (Hsa)
- xrcc1 (X-ray repair complementing 1): implicated via orthology, IEA based on XRCC1 (Hsa)
- zfhx3b (zinc finger homeobox 3b): marker via orthology, IEA based on ZFHX3 (Hsa)
- ptk2aa (protein tyrosine kinase 2aa): marker via orthology, IEA based on PTK2 (Hsa)
- map2k6 (mitogen-activated protein kinase kinase 6): implicated via orthology, IEA based on MAP2K6 (Hsa)
- fanca (FA complementation group A): implicated via orthology, IEA based on FANCA (Hsa)
- erbb4a (erb-b2 receptor tyrosine kinase 4a): marker via orthology, IEA based on ERBB4 (Hsa)
- si:ch73-217n20.1 (si:ch73-217n20.1): marker via orthology, IEA based on CD55 (Hsa)
- ndufs6 (NADH:ubiquinone oxidoreductase subunit S6): implicated via orthology, IEA based on NDUFS6 (Hsa)
- rnasel2 (ribonuclease like 2): marker via orthology, IEA based on ANG (Hsa)
- mhc1zja (major histocompatibility complex class I ZJA): implicated via orthology, IEA based on HLA-B (Hsa)
- mhc1zda (major histocompatibility complex class I ZDA): implicated via orthology, IEA based on HLA-B (Hsa)
- gstt1a (glutathione S-transferase theta 1a): implicated via orthology, IEA based on GSTT1 (Hsa)
- gstm.2 (glutathione S-transferase mu tandem duplicate 2): implicated via orthology, IEA based on GSTM1 (Hsa)
- sf3b4 (splicing factor 3b, subunit 4): implicated via orthology, IEA based on SF3B4 (Hsa) | marker via orthology, IEA based on SF3B4 (Hsa)
- si:ch73-383l1.1 (si:ch73-383l1.1): marker via orthology, IEA based on ERBB4 (Hsa)
- tap2c (transporter associated with antigen processing, subunit type c): implicated via orthology, IEA based on TAP2 (Hsa)
- ccnb1 (cyclin B1): marker via orthology, IEA based on CCNB1 (Hsa)
- ube3a (ubiquitin protein ligase E3A): implicated via orthology, IEA based on UBE3A (Hsa)
- cdk1 (cyclin dependent kinase 1): implicated via orthology, IEA based on CDK1 (Hsa)
- tap2t (transporter associated with antigen processing, subunit type t, teleost specific): implicated via orthology, IEA based on TAP2 (Hsa)
- smad4a (SMAD family member 4a): marker via orthology, IEA based on SMAD4 (Hsa)
- hnrnpcb (heterogeneous nuclear ribonucleoprotein C b): marker via orthology, IEA based on HNRNPC (Hsa)
- cdh13 (cadherin 13, H-cadherin (heart)): implicated via orthology, IEA based on CDH13 (Hsa)
- tap1 (transporter 1, ATP-binding cassette, sub-family B (MDR/TAP)): implicated via orthology, IEA based on TAP1 (Hsa)
- dre-mir-21-2 (microRNA 21-2): marker via orthology, IEA based on MIR21 (Hsa)
- kmt2e (lysine methyltransferase 2E): implicated via orthology, IEA based on KMT2E (Hsa)
- insrb (insulin receptor b): implicated via orthology, IEA based on InR (Dme)
- zgc:55558 (zgc:55558): implicated via orthology, IEA based on Ras85D (Dme)
- notch1a (notch receptor 1a): implicated via orthology, IEA based on N (Dme)
- mhc1uma (major histocompatibility complex class I UMA): implicated via orthology, IEA based on HLA-B (Hsa)
- igf1rb (insulin like growth factor 1b receptor): implicated via orthology, IEA based on InR (Dme)
- insra (insulin receptor a): implicated via orthology, IEA based on InR (Dme)
- mdc1 (mediator of DNA damage checkpoint 1): marker via orthology, IEA based on MDC1 (Hsa)
- mhc2dab (major histocompatibility complex class II DAB gene): implicated via orthology, IEA based on HLA-DPB1 (Hsa), HLA-DQB1 (Hsa)
- dre-mir-21-1 (microRNA 21-1): marker via orthology, IEA based on MIR21 (Hsa)
- med4 (mediator complex subunit 4): marker via orthology, IEA based on MED4 (Hsa)
- bcl2l1 (BCL2 like 1): marker via orthology, IEA based on BCL2L1 (Hsa)
- casp3a (caspase 3, apoptosis-related cysteine peptidase a): marker via orthology, IEA based on CASP3 (Hsa)
- mhc1zba (major histocompatibility complex class I ZBA): implicated via orthology, IEA based on HLA-B (Hsa)
- kmt2a (lysine methyltransferase 2A): implicated via orthology, IEA based on KMT2A (Hsa)
- rnasel3 (ribonuclease like 3): marker via orthology, IEA based on ANG (Hsa)
- smad2 (SMAD family member 2): implicated via orthology, IEA based on SMAD2 (Hsa)
- hoxb13a (homeobox B13a): marker via orthology, IEA based on HOXB13 (Hsa)
- tnfrsfa (tumor necrosis factor receptor superfamily, member a): implicated via orthology, IEA based on TNFRSF10A (Hsa)
- im:7151449 (im:7151449): marker via orthology, IEA based on CD55 (Hsa)
- rca2.1 (regulator of complement activation group 2 gene 1): marker via orthology, IEA based on CD55 (Hsa)
- ptpn11b (protein tyrosine phosphatase non-receptor type 11b): marker via orthology, IEA based on PTPN11 (Hsa)
- apex1 (apurinic/apyrimidinic endodeoxyribonuclease 1): marker via orthology, IEA based on APEX1 (Hsa)
- bsg (basigin): marker via orthology, IEA based on BSG (Hsa)
- mhc1zea (major histocompatibility complex class I ZEA): implicated via orthology, IEA based on HLA-B (Hsa)
- mmp13a.1 (matrix metallopeptidase 13a, tandem duplicate 1): marker via orthology, IEA based on MMP13 (Hsa)
- timp4.2 (TIMP metallopeptidase inhibitor 4, tandem duplicate 2): marker via orthology, IEA based on TIMP4 (Hsa)

Further genes annotated to more specific terms (43):
cd9a tp53 timp2b erap1a ccl39.6 bag1 efemp2b foxp3b fosaa csf1ra baxb tsg101b ccnd3 fgf7 tymp tmbim6 adar tfr1a fosl1b fgfr3 ccr11.1 sparc ccr2 fosl1a efemp2a
tk1 smad3a tfr1b cd9b smad3b csf1rb foxp3a baxa stk11 ptgs1 cd82a cd82b tsg101a mgmt brip1 erap1b fosab timp2a

Identifier: DOID:4362
Synonyms: cancer of cervix; cancer of the cervix; cancer of the uterine cervix; cervix cancer; cervix cancers; cervix uteri cancer
Parent terms: is a uterine cancer; is a Uterine Cervical Neoplasms
Child terms with annotated genes: cervix carcinoma (56)
